proteolysis
Xenopus tropicalis, Gene Ontology annotations

The hydrolysis of proteins into smaller polypeptides and/or amino acids by cleavage of their peptide bonds.

Identifier: GO:0006508
Synonyms: peptidolysis
Parent terms: is a protein metabolic process
Child terms with annotated genes: protein processing (101); membrane protein proteolysis (15)
Aspect: biological process
Evidence codes: IBA biological aspect of ancestor; IEA electronic annotation; ISS sequence or structural similarity

Genes annotated directly (2):
- pitrm1 (pitrilysin metallopeptidase 1): acts upstream of or within, IEA; ISS
- sprtn (SprT-like N-terminal domain): acts upstream of or within, ISS

Genes annotated directly: acts upstream of or within, IEA (355):
accsl2, ace, ace2, acr.2, acr.4, adam10, adam17, adam19, adam33, adgb, aebp1, afg3l1, afg3l2, agbl1, agbl2, agbl3, agbl4, agbl5, agtpbp1, amz2, anpep, apeh, aph1a, asic5, astl,
astl2a, astl2b, astl2c, astl2d, astl2d.2, astl2d.3, astl2d.4, astl2d.5, astl2f, astl2g, astl3a, astl3a.3, astl3b.2, astl3b.4, astl3c, bace1, bace2, blmh, bmp1, c1r, c1rl, c1s, c2, casp1, casp10,
casp2, casp3, casp6, casp7, casp8, casp9, cela3a.2, cfb, cfd, cfi, cflar, cirop, clpp, corin, cpb1, cpd, cpe, cpm, cpn1, cpo.4, cpvl, cpxm1, cpxm2, cpz, ctrb2,
ctrb2.2, ctsa, ctsb, ctsc, ctsf, ctsg, ctsh, ctsk, ctsk.2, ctsk.4, ctsl, ctss, ctss.2, ctss.3, ctss.4, ctsw, ctsw.2, ctsz, ddi2, dhh, dnpep, dpep1, dpep2, dpepe, dpp10,
dpp3, dpp6, ece1, ece2, ecel1, enpep, espl1, f12, f2, f7, furin, gzma, gzmak, gzmh, hgf, hgfac, hpn, ide, ihh, immp1l, immp2l, klkb1, lgmn, lmln, LOC100124852,
LOC100487305, LOC100487533, LOC100487784, LOC100488711, LOC100489571, LOC100489735, LOC100489842, LOC100490933, LOC100491119, LOC100491214, LOC100491547, LOC100491788, LOC100493708, LOC100493912, LOC100494325, LOC100494601, LOC100494613, LOC100494977, LOC100495222, LOC100495333, LOC100495541, LOC100496172, LOC100496745, LOC100497024, LOC100497408,
LOC100498084, LOC100498609, LOC101730581, LOC101731233, LOC101731595, LOC101731804, LOC101732036, LOC101732176, LOC101732611, LOC101732810, LOC101733035, LOC101733107, LOC101733125, LOC101733280, LOC101733980, LOC101734307, LOC101734670, LOC101734975, LOC101735039, LOC105945585, LOC105946018, LOC105946553, LOC105947537, LOC105947635, LOC105948087,
LOC105948353, LOC105948396, LOC108644818, LOC108645256, LOC108645679, LOC108647431, LOC108647852, LOC108648789, LOC108648818, LOC116406519, LOC116406662, LOC116406720, LOC116406764, LOC116406901, LOC116407645, LOC116407646, LOC116407647, LOC116407648, LOC116407661, LOC116407662, LOC116407686, LOC116407687, LOC116407688, LOC116407774, LOC116408578,
LOC116408579, LOC116408580, LOC116408605, LOC116408674, LOC116408747, LOC116408748, LOC116408790, LOC116408824, LOC116408897, LOC116408899, LOC116410219, LOC116410254, LOC116410840, LOC116410873, LOC116410983, LOC116411577, LOC116411595, LOC116411644, LOC116411687, LOC116411715, LOC116412356, LOC496633, LOC548809, LOC595077, lonp1,
lonp2, lta4h, malt1, masp1, masp2, mbtps1, mbtps2, mep1a, mep1b, metap1, metap1d, metap2, mipep, mme, mmel1, mmp1, mmp11, mmp13, mmp13l, mmp14, mmp15, mmp16, mmp17, mmp19, mmp19l,
mmp2, mmp20, mmp21, mmp21l, mmp23b, mmp24, mmp25, mmp28, mmp3, mmp7, mmp8, mmp9, mmp9.2, mst1, nln, oma1, ovch1, ovch2, ovch2l, pcasp3, pcsk1, pcsk2, pcsk4, pcsk5, pcsk6,
pcsk7, pcsk9, pgc, pgc.3, pgpep1, pgpep1l, phex, pigk, plat, pmpca, pmpcb, prcp, prep, prepl, prss12, prss16, prss23, prss27, prss27.3 (prov), prss29, prss35, prss36, prss53, prss56, prss57l,
prss8, prss8l.5 loc108703873, psmd8, rbp3, ren, scpep1, scrn1, scrn2, scrn3, senp1, senp3, senp5, senp6, senp7, senp8, shh, spg7, st14, thop1, tinagl1, tll1, tll2l, tmprss11f, tmprss12, tmprss13,
tmprss15, tmprss2, tmprss2.12, tmprss2.13, tmprss2.14, tmprss2.15, tmprss2.2, tmprss2.5, tmprss2.6, tmprss2.7, tmprss3, tmprss4, tmprss6, tmprss9, tpp2, tpsg1, tysnd1, XB5723326, XB5767034, XB5844015, XB5892359, XB5917669, XB5949052, XB5962685, XB964428,
XB986811, XB987369, xpnpep1, yme1l1, zmpste24

Genes annotated directly: acts upstream of or within, IEA | involved in, IBA (142):
capn15, dpp4, adam22, adamts10, npepps, cpa1, capn9, rnpep, klk15, htra2, adamts15, htra3, LOC101732307, cpo, htra1, cpb2, proc, LOC116412071, LOC116408581, ctrc, adam23, capn12, adamts20, tmprss2.11, proc.2,
ermp1, adamts14, adam9, XB990656, cela2a, adamts2, adam12, LOC116410386, XB5758585, napsa, capn11, MGC108380, LOC116412106, adamts6, capn8, prss1.2, rnpepl1, LOC100497505, npepl1, htra4, cela1.5, prss2, try10, adamts16, LOC101734343,
capn7, LOC100485347, LOC100485189, adamts1, capn13, LOC105945797, lnpep, capn8.5, LOC100493461, pgc.2, adamts7, capn8.3, adamts8, LOC101732100, LOC100490788, prss1, LOC100495090, LOC101730792, LOC100495980, adamts17, LOC116406450, adam28.4, casp3.2, cpo.2, capn6,
LOC100498083, ctrb1.2, ctsd, dpp8, tpsb2, LOC100498532, dpp9, adamts4, capn2, cpa6, ctse, LOC101735147, capn14, adamts19, LOC116412105, cpa3, adam15, LOC105947369, f10, cela3a, adamts13, LOC496623, LOC116412104, pga4, nrdc,
cela1, XB5812047, LOC101730988, fap, plg, adamts9, cela1.2, LOC613063, trhde, f9, cela1.6, ctrl, lap3, adamts3, cela1.4, capn10, LOC101730924, adam13, LOC100490370, LOC108647647, tpsab1, adam28.2, adam28.3, adamts5, adam11,
adamts18, adam9.2, ctrb1, capn1, capn10l, proz, capn8.6, adamts12, capn5, capn3, lvrn, prss3, prtn3, erap1, adam28, LOC101733630, tpp1

Genes annotated directly: involved in, IBA (24):
pcolce, LOC116409544, pappa, lactb, LOC101732075, cndp2, xpnpep3, cndp1, ela3b, klk1, pappa2, darmin, cpq, klf7, cbl, LOC100486640, LOC100494627, LOC100489361, adam21, nrip2, nrip3, pepd, ufsp2, LOC100497845

Further genes annotated to more specific terms (20):
actmap, sppl2a, atg4c, tmem208, sppl3, atg4a, pisdl, parl, sppl2b, pisd, myrf, ncstn, rce1, atg4d, psen1, atg4b, myrfl, psen2, LOC101733979, hm13
